Proteoglycan syndecan-mediated signaling events
Rattus norvegicus, NCI-Nature Pathway Interaction Database, Enrichment Map gene sets

Note: members projected from human orthologs

Genes (4):
Sdc1, Sdc2, Sdc3, Sdc4
